Organism: Mus musculus
Source: Gene Ontology annotations
Aspect: molecular function
Evidence codes: IBA biological aspect of ancestor; IDA direct assay; IEA electronic annotation; ISO sequence orthology

Genes annotated directly (2):
- Ptgdr2: enables, IDA PMID:12878180
- Ptgfr: enables, IEA; IBA; ISO

GO term: prostaglandin F receptor activity
Combining with prostaglandin F (PGF (2-alpha)) to initiate a change in cell activity.
Identifier: GO:0004958
Synonyms: PGF(2-alpha) receptor activity
Parent terms: is a prostaglandin receptor activity
